# CD47

Organism: Homo sapiens
Source: Enrichr library BioPlex 2017
Set type: proteins that physically interact with the named protein or belong to its complex
Resource: http://bioplex.hms.harvard.edu/

Genes (14):
- BSCL2 (BSCL2 lipid droplet biogenesis associated, seipin)
- IPPK (inositol-pentakisphosphate 2-kinase)
- KLRG2 (killer cell lectin like receptor G2)
- LGALS8 (galectin 8)
- LGALS9 (galectin 9)
- LGALS9C (galectin 9C)
- LILRB4 (leukocyte immunoglobulin like receptor B4)
- RETREG3 (reticulophagy regulator family member 3)
- S1PR1 (sphingosine-1-phosphate receptor 1)
- SLC1A5 (solute carrier family 1 member 5)
- TM4SF18 (transmembrane 4 L six family member 18)
- TMEM128 (transmembrane protein 128)
- TSPAN5 (tetraspanin 5)
- WASF3 (WASP family member 3)
